# viral translation

Organism: Rattus norvegicus
Source: Gene Ontology annotations
Aspect: biological process
Evidence codes: ISO sequence orthology; ISS sequence or structural similarity

A process by which viral mRNA is translated into viral protein, using the host cellular machinery.

Genes annotated directly (1):
- Eif2ak4 (eukaryotic translation initiation factor 2 alpha kinase 4): involved in, ISS; ISO

Further genes annotated to more specific terms (15):
Csde1, Denr, Eif2d, Eif3a, Eif3b, Eif3d, Eif3f, Eif3g, Eif3l, Mcts1, Pcbp2, Ptbp1, Shfl, Ssb, Ssbl1

Identifier: GO:0019081
Synonyms: viral protein anabolism; viral protein biosynthesis; viral protein biosynthetic process; viral protein formation; viral protein synthesis
Parent terms: is a viral process; part of viral gene expression
Child terms with annotated genes: IRES-dependent viral translational initiation (12); viral translational frameshifting (1); viral translational termination-reinitiation (5)
